Organism: Homo sapiens
Source: Harmonizome dataset Klijn et al., Nat. Biotechnol., 2015 Cell Line Gene Expression Profiles
Set type: cell line
Association: gene-cell line associations by differential expression of gene across cell lines
Measurement: gene expression by RNA-seq

High expression (1076):
EEF1AKMT2, ABRAXAS2, H2BC8, H2BC11, ZNF202, CUL4B, LOC644762, CNIH1, H2BC4, ZNHIT6, BCCIP, SELENOF, ZNF644, H3C4, SELENOT, CDKN3, LRR1, H2AC7, TMEM216, H2BC12, CGRRF1, MSL3B, MTG1, LIN9, ZRANB1,
RRP15, PSMF1, PFN2, RYK, ZNF271P, HLTF, FAM120AOS, TMX1, FAM120A, ECHS1, CRIPT, GMFB, INPP5A, SH3GLB1, TTC3P1, H1-2, TSC22D2, RAB30-DT, H4C8, AIDA, CDC37L1, IMPA1, H2AC13, LOC100506136, IER3IP1,
SKP1, ELOC, RAB12, GLB1L, PSME4, TFAM, CDC7, SLC25A51, C11orf58, UBE2A, MASTL, RPRD1A, LINC00662, DDIAS, TRMT6, H3C10, ZNF732, ZWINT, PUM3, PTCHD3P1, LOC283038, UBC, LOC100287290, TMEM167B, MAPRE1,
WWC2, SNX16, UBE2W, TAF1A, CTBP2, CSNK2A1, CSNK2A3, ATG5, PPP4R3B, CCN1, C1orf52, UROS, UBE2D1, FLJ37035, COMMD10, RBM4, MYL6, SMAD2, COMMD2, EIF2A, PPP2CA, ZNG1A, LRRC37A6P, YME1L1, KRT10-AS1,
KTN1, CDK1, GYG1, RAB18, ARHGAP11A, PTPRK, KATNBL1, H2AC11, MAPK8, FBXL13, EDRF1, STEEP1, TRMT13, THUMPD3-AS1, ZDHHC21, PEX3, MTERF3, CCDC6, CCT5, TRNT1, CEP70, ORMDL1, BCL2L13, TRAPPC8, SNORD86,
MEST, SMOX, MORF4L1, TGFB2, HTATSF1P2, RUFY2, VTA1, TAGLN2, SEC62, SPRTN, SS18, IDH3B, UBE2Q2, MMGT1, DSTN, NOP56, PCDHB10, CALM2, GNG10, OTUD6B-AS1, TOB2P1, ALX3, AK3, SLC25A24, CSDE1,
DLEU2, VAPA, SRPRB, DCAF13, CDC14A, MRPL3, CEP20, MEIOC, LOC728024, HOXC6, ACTL6A, CHRNA5, GNAI3, DHX36, ATF6, SOCS5, NSFL1C, OSGIN2, ZFAND1, MTPAP, SYS1, GNAL, MCM8, TMX2, SYDE2,
H2AC6, GUSBP1, TAF3, TUBGCP2, MIR1825, H2BC7, ZMPSTE24, PANK2, H2BC5, MPPE1, STYX, CEP76, LOC100132240, DEGS1, RNF13, PTPN2, HPF1, NAPG, UHRF2, SEC22A, RANBP6, CAPZA1, ATPSCKMT, STXBP3, RCL1,
EXO5, OGFRL1, ACTA1, DHX32, SLC25A32, CANX, IL11, PTS, ARL8B, UBE2F, RARRES1, STK35, PARG, SSX2IP, RMDN3, IFT56, POLR3F, NBN, EMC7, RBBP8, ARL9, BTD, PEX19, FKBP1A, DCUN1D1,
EMC4, CHCHD3, FANCM, SOCS4, ZNF532, TMEM182, RCN2, PEX2, PSMA5, ARMC1, PIGK, CUL2, HPRT1, DNAJC25-GNG10, CHMP3, OSBPL1A, STXBP5, HSPA14, NEK7, DPH3, NPTN, H2BC18, TMEM39A, SEC61A2, MRPS22,
SUCLA2, SPTLC1, ZNF530, MAGT1, DPY19L4, DUSP12, CNIH4, COPS8, ASB7, SDHD, NCK1, UBXN2A, ING2, POLR2G, ENOX2, NDUFB5, JKAMP, MRPS28, BAG4, TTC23, SPRYD7, ODF2L, CPSF4L, SDF2, SNORA31,
TMEM209, BCAS2, TM2D2, AP4S1, MAPK1, PLPBP, YY1, RNF103-CHMP3, KIF5B, HACD2, RB1, BID, TSNAX, LSM1, CIDECP1, DDAH1, POLR2K, ACTG1, C18ORF21, MTNAP1, PSMC6, RPN1, ZNF148, MTMR2, ATP5PB,
PTGDR2, POLE2, ZSCAN12, CDK2AP1, FERMT2, RNF7, TMX3, SRP9, TTI2, CCNB3, SNX6, B3GLCT, H2BC21, PPP4R1, LRIF1, FER, GFM1, CDC123, C1GALT1C1, MFSD8, PTDSS1, TTPAL, PCDHB13, BRF2, ZNF880,
PCBD2, ATP2C1, LTV1, CLVS1, WDR53, NRG4, MGAT2, ACTR10, NSF, DR1, CNEP1R1, GNB4, ANAPC13, ARF1, VMP1, CRISPLD2, SNRPD3, TIGD7, CTSV, EEF1AKMT1, DESI2, EIF2B3, IDH3A, DMAC1, KIF3B,
SNORA14B, SEH1L, STMP1, MAK16, TMEM167A, TMEM38B, PCDHB9, ZNF511, NUDT15, BOLA3, MRPL11, EXOSC3, SAR1A, IFT52, CABYR, SDHC, GEMIN8P4, RWDD4, ETF1, SRFBP1, FASTKD3, DCTD, WDR5B, SEPHS1, PRNP,
ARL6IP1, ZNF844, SLC30A6, NDFIP1, ANAPC10, COPS4, TMED2, BRD10, ZNF433, YWHAB, BOD1, M1AP, SETD3, LSM3, KIN, PADI2, FKBP3, CKAP2, MIR3682, RBM14-RBM4, MTRR, ADGRG6, LAMTOR5, STRN3, SUSD5,
SOCS6, RABL3, RHOC, PLGRKT, HACL1, LRP12, IMPACT, EPHX1, COPS5, THAP1, RBM7, GLT8D2, AHCYL1, PSMG2, SNUPN, HIPK1, SNRPB, SKIC8, PDSS1, ZNF639, DNAH14, ASNSD1, UTP14C, TIMM23, CMTM6,
H1-4, SUMF1, KPNA4, ERCC6L2, PMCH, NFU1, WAC, DCAF10, TERF1, USP12, PSMA4, ATP5F1EP2, CEP41, MIR4754, MT-TI, HDHD2, CDKN2AIP, SPPL2A, H2BC17, RNF24, PNO1, UBE2B, NFYB, CHM, TRIP13,
FUNDC2, LMAN1, HBS1L, BTG3, COPG2, EIF5A2, PIGX, TIGD6, ROCK2, FUCA2, SLC30A7, ZNF625-ZNF20, HAT1, SDE2, TMED5, RAP1A, DBR1, KPNA1, AGFG1, FGD5-AS1, TXNL4A, NUDT6, LANCL1, DSG2, UBA2,
NRAS, DBT, PRC1-AS1, NUP133, GEMIN2, SNX7, H2BC6, CCDC127, SETMAR, TAF2, RMC1, CHMP1B, SDHAF4, RPE, ZNF22, ZNF22-AS1, POMP, ATP6V1E1, H3C2, NRSN2, PRCP, DENR, ASPH, CLCC1, TIMMDC1,
MRPL1, FBXO28, COQ2, DNAJB11, RWDD3, CCDC90B, PSMA3, OSER1, LRRC27, LOC100506282, RBL1, PLOD2, FASTKD5, TIMM8B, FRRS1, ZNF44, SPC25, RIPK2, THUMPD3, TMEM230, GPN3, SKA3, FAF2, PIH1D2, DLEU1,
H4C5, CRLF3, TMED7, RAP1B, OTUD6B, COA8, C1orf50, ZNF326, BUD13, ZNF260, LMBRD1, ACTA2, CSGALNACT2, NME1, CENPU, RYR1, GGH, TNKS2-DT, SAR1B, WAC-AS1, REEP3, VMA21, RUVBL1, SNAP47, SLC71A1,
HDGFL3, MOSMO, RFC3, PNPT1, EED, CASP6, AHCTF1, VKORC1L1, ELP2, ATMIN, FAM91A1, ATAD2, UPF2, AFG2A, HCFC2, TSLIG2, MT-TQ, SNAPC3, HDAC1, SUGT1, PLEKHA2, MTBP, NSD3, CATSPERH, GTF2H3,
WDHD1, CDC23, TMEM126A, BCAR3, MTPN, LUZP6, ENAH, GTF2B, ARHGAP29, CIB2, PRDX1, AIG1, PDE8B, TEX30, IFT80, PIAS2, LOC100129046, H2AC17, CERS5, ZNF134, RSL1D1, SERP1, ELL2, SLC16A1, IARS2,
TUBD1, ARK2N, RNF139, NUDCD1, LOC100131347, EIF3I, TRPS1, TAF13, ALG11, MRPL47, NEMP2, ATP1B3, SEC11A, UQCRC2, WDR77, SCYL2, UTP23, ARMC8, TTC13, ID1, ABCE1, MT-TD, VBP1, TMEM179B, ANXA2,
CISD1, TMBIM6, SAYSD1, MED4, URB2, SRXN1, SLA2, DYNLL1, PRKRA, MRPL33, ZNF680, PKD2L2, MYNN, TRAM1, FYTTD1, NDUFAF6, PRPF18, SUV39H2, TMEM14C, LRRC39, EBPL, PTENP1, FARSB, SKIL, RAF1,
HS2ST1, MRPL13, NUP58, CEP63, C4A, SCUBE3, ZNF283, MPHOSPH9, NIPSNAP2, MRPL42, LOC646719, SLC39A6, ALDH7A1, TRIM59, MKRN2, PPP1CB, SNHG33, MOB4, CYP1B1, ZC3HAV1, HSP90B1, DNAJC15, C4B, VIRMA, NRIP1,
TMEM138, HCP5, CRBN, TPGS2, OVOL3, NCKAP1, PTPN12, MLF1, MMACHC, DEDD, CHRNA3, ABI1, C4B_2, UBA5, TPX2, EMC3, ALG14, NUDT5, NXT2, IFT46, LINS1, ALG5, DONSON, SLC71A2, RHOT1,
GPALPP1, BCL10, COA5, PDRG1, RWDD2B, VN1R1, DSCC1, PIGY, ACBD7, CISD2, PLCD1, TYW2, SASS6, DEK, PPP6C, ZNF410, SGO2, SMC4, SKA2, LOC389247, CFL1, SP6, RNF138, BRK1, PRR11,
AS3MT, TMEM14B, FIRRM, EHHADH-AS1, UTP11, MT-TW, SERINC3, WDR3, PTPDC1, HMCES, POFUT1, PDCD10, ZNF146, COG6, FOXC1, RPF1, YBX1, FGF2, MRS2, WWTR1, SIKE1, ILKAP, TBC1D20, ZNF20, GDAP2,
PPCS, TTC39C, RNFT1, MINDY3, TMEM64, PEX11A, PEA15, SGMS1, PARL, EXOC5, ZDHHC20, PIGM, TSLIG1, CEPT1, CNOT7, CUL3, H2BC15, JPT1, COMMD1, CCDC50, TBL2, MTDH, STYXL1, ITGB1, METTL6,
ZNF177, PRKCI, CUL5, ZNF805, TUBA8, CAPZA2, ARFIP1, C5orf24, CLPTM1, OSER1-DT, SNAI1, ZNHIT3, MIR621, TLCD4-RWDD3, RBIS, MTO1, SYCP2, SETD9, PAIP2, EMC2, RIOK3, PSMD11, UBE2D3, SLC25A15, PANK3,
SCFD1, BPHL, TMEM184C, SNX4, PSIP1, GMPS, TYW1B, ASTE1, CPS1, MTMR6, HIKESHI, ARV1, UBE2L3, CCDC47, KCTD1, RTCA, AKAP7, TPI1P2, BORCS7-ASMT, CSNK1G3, COPB2, MYL9, RFC4, SPAG17, CHAC2,
ARPC2, PGGT1B, STK3, GBP1, GEMIN7, PSMB3, ADSS2, SENP5, ZNF649, BNIP1, RPL21, NAA30, COMMD8, COPS9, ERVK3-1, EXOC8, YWHAZ, PP2D1, TRMT112, LRRCC1, ITM2B, UGGT2, AKTIP, HACD1, COA3,
UIMC1, ZNF544, KATNAL1, CYRIB, SLC36A4, NUF2, PKN2, MED19, MIR3654, ZC3HC1, PLS3, HAUS2, DHX29, PHAX, OCIAD1, CHORDC1, SCPEP1, POLR2M, VDAC1, ARL5B, RNF14, MT-TR, AZIN1, HSP90AA4P, CFL2,
ECT2, ANPEP, UFC1, ZSCAN26, IFT22, SLC2A11, RAP2C, C5orf15, EBAG9, NUP155, OSTC, ICMT-DT, MFN1, EBNA1BP2, RALBP1, CMC1, TBR1, GPR19, SGO1, CDR2, HSPA8, ZMAT2, DPYD, VCF1, C2orf69,
GNPAT, PCTP, LMAN2L, ZNF329, BANF1, OTUB1, MCM10, ERCC1, TLK2, ZRANB3, KNSTRN, ATG7, CNBD2, COPS2, SCG2, LOC646999, NME7, NTAN1, PPP1CC, RBM17, PAFAH1B2, FAABTP, TMX4, NGRN, TSNAX-DISC1,
DHRS12, PHTF2, WBP4, LOC100130746, NOL11, MYL12A, SMAP1, TMEM70, CSNK1A1, HSP90AA1, INO80C, SPECC1L, SACK1D, ANKIB1, MAN1A2, YES1, HINT1, BRMS1L, NR3C1, KNL1, WDR47, ZNF17, TLCD4, CREM, TMEM67,
PGRMC1, MLX, METTL9, NEIL3, ZNF75A, SEC13, POLR1G, STAU2, SKP1P2, NKAPD1, MYCBP, UTP6, TAF7, CENPBD1P, CDC27, RAB42, FANCC, MRPL49, DEPDC1, MIX23, GJA9-MYCBP, SCOC, GCLM, CSTF2T, LOC100130093,
SLC2A12, TIPIN, CNBP, CPQ, CDC20, LOC100379224, MOB1A, AMPD1, SLC35B3, MIR4742, ABCD3, EXOC2, MED10, PSENEN, PRKAR1A, GTF2E1, MIR3661, ZMYM5, ZNF669, ADORA2A-AS1, BSDC1, UNG, HARBI1, LOC100128164, CCDC32,
ATF1, RNF6, ADORA2A, ATP6V0A2, PGBD3, AP2B1, CHML, PFN4, DNAJA4, NECAP2, AGL, THSD1, FITM2, UBA6-DT, MAPK1IP1L, TRIT1, CDADC1, ARL5A, STAC2, ZNF670, MSL1, SNIP1, MRPS7, ZNF354A, PARPBP,
ECHDC1, ZC3H15, WWP1, TAF5L, DGCR6L, PKM, PSMD1, ARHGAP5, BPGM, SCAMP2, BMS1, PPT1, SNORD67, SPAG5-AS1, MBNL1-AS1, ZWILCH, SELENOS, MISO1, SUMO3, RAD51, PTP4A1, MEF2A, GPSM2, EFCAB10, C22orf15,
CNN3, PTPMT1, SATL1, AFG3L2, LOC100505991, RAD54B, FAM177A1, IRX5, TWSG1, ORMDL2, ZNF239, HIF1A-AS2, UFM1, COX5A, GPX3, KLHL5, XTBD1, C8orf76, PKDREJ, BBS10, MIR1244-2, LCT, YIPF5, LCTL, GOLGA7,
LAPTM4B

Low expression (522):
METTL15, EPS15, CD2AP, SRP14, ZNF517, PRDM10-DT, SNORA64, PCSK4, LOC730183, MGC15705, VPS39, SNORA5A, ZC3H3, LRRC14, MIR210HG, MIR939, ACSBG2, ADCK5, GPT, ZFTRAF1, PIH1D1, CPSF1, LRRC24, EP400P1, ANO8,
POLM, ARRDC3-AS1, SGSM3, HSF4, CORO7, FBXL15, LINC01521, DPY19L2P3, SNORD12, MROH1, ZNF746, LOC100130027, PPP1R16A, GTPBP3, MAF1, FCHO1, ZNF638-IT1, CAMTA2, TMUB1, LINC00265, KIFC2, SNORD43, GLI4, ZFAT, ATG16L2,
FOXH1, STPG3, TPRN, NBPF12, RANBP3, TMEM181, HMG20B, SEPTIN7P2, TZMP1, DYNLT4, SMG1P5, VPS28, SNORD97, SCART1, SESN2, GLTPD2, THRAP3, CDHR5, WDR13, TIGD5, SHPK, FAM156A, FBXL8, SDR39U1, AMT,
PTPRCAP, NAA80, TAB1, MAP1S, FASTKD4, NPHP3-AS1, AVL9, ASMTL-AS1, LYPLA2, PKLR, ZNF282, LRP8, BORCS6, TMEM143, SFI1, LOC401320, SNORD77, LDB1, PER1, RBAK-RBAKDN, AP5Z1, EWSR1, PFKL, FBXO38, BTBD2,
FOXK1, MYCBP2, PLAA, AMHR2, DRD4, LOC642846, ABCC10, SNORD59B, KDM5C, ZFAT-AS1, ZNF76, TEKTIP1, KHNYN, SLC33A2, MAP2K7, KCNIP2, SNORD58A, PHF20L1, LENG9, DHFR, URGCP, SNORA5C, C8orf82, CA14, SFSWAP,
PEX16, MNT, CDK5RAP3, GTPBP1, FRAT1, MEIOB, PPHLN1, DYNC2I1, ZNF213-AS1, PPP1R27, HDAC6, ZNF341, PIK3R2, TSSK3, SNORA5B, TPGS1, FBXL6, PRR14, NDST2, REX1BD, SLC25A6, LOC692247, LOC100507670, ZNF783, DEAF1,
NPB, ATP2A1, UBA1, ZNF414, ELL, TMEM88, ARHGAP9, SPSB3, DHRS1, GARS1, CROCCP2, DNM2, SLC7A7, EXD3, MYH16, CFAP119, RNY5, NBR2, EEF2, AKAP17A, WDR81, MYSM1, CEMP1, CRY2, SNORD95,
RANGAP1, ERICH1, FOXD2, PDXK, CDHR2, TCEANC2, MZF1, ZNF707, MCM3AP, TRAK1, LOC100507316, UBAP2L, TYK2, RIPOR3, OGDH, HCN3, KCNJ13, RBFOX3, TNK2-AS1, SNORD59A, C9orf163, RPL8, NIPSNAP1, ACAD8, RNF31,
MAP3K10, PI4KAP1, CLUH, PTPN23, SNORA16A, SNORD37, DHRS4L1, GTPBP2, LRSAM1, LOC100131691, SEC31B, PLA2G6, EP400, FBXW4, ZNF668, CXXC1, KDM6B, GEMIN2P2, USP20, TNFRSF6B, PHRF1, SSBP4, SNORD35A, KCNH4, IFI27L1,
QTRT1, MIR4517, REEP6, PHKA2, SF3A2, RAVER1, NEURL2, PAN2, LONP1, SH2B1, SIRT6, ZNF696, SGSM2, MAU2, RERE, WIPI2, CCDC12, TRAPPC9, WASH2P, WASH3P, RBM10, TUBGCP6, NRIP2, PGLS, ZNF580,
BABAM1, LOC100288162, ATP13A1, CLDND2, ANKMY1, DGLUCY, LOC100505771, DDA1, PVRIG, SLC11A1, ACIN1, ZNF646, LMNTD2, FGD5, ICAM5, TRIM41, CCM2, MIR4749, ZNF34, PLAG1, MIR4690, ZSWIM8, NAGPA, MIR324, EXOSC4,
ABHD16B, MST1P2, TONSL, ZBTB48, H6PD, GRHPR, MIR1227, CRTC1, CCR10, PPP1R3E, ANKRD24, TMEM161A, PIDD1, DIS3, ADAT3, NPHP4, HPX, PORCN, GIGYF1, AGAP3, UBXN11, LEMD2, RTEL1, MLLT6, CSNK1G2,
POLL, NARF-IT1, CDC37, SOS1-IT1, RBM20, RECQL4, FGFBP3, ASMTL, CCDC124, RTEL1-TNFRSF6B, ZSWIM8-AS1, KANK3, THEM6, SRRM1, LILRB3, CSNK1E, DDX12P, TAOK2, MIR1181, INE1, ITGAL, RSPH4A, MIR647, MIR4292, HPS6,
BTRC, NOP53, SLC52A2, ABCB8, MVB12A, C8G, GPATCH3, USP42, NOD1, USP35, RAD54L, SDHAP2, ZNF777, LIAT1, ANKRD23, TRIM8, CROCC, TTC31, SFXN2, ALKBH7, POLR1E, KCNIP2-AS1, SRSF4, MRPL34, ZNF446,
GRIPAP1, APC2, TMEM80, PLEKHJ1, E4F1, CAPN10, MAST3, RAI1, MYO9B, LINC00115, BRCA1, SYP, CDK13, BBC3, FHIP1B, ZC3H7B, TCF25, MTR, SPPL2B, POLE, SNORD58B, ZBED6, SETD1A, TSSK4, SEPTIN1,
POLRMT, ZFYVE27, ZNF687, APBB3, NUDCD3, SNORD58C, TOM1, MINK1, SCRIB, ARID5A, RABEP2, SPTBN4, LINC01560, STK11IP, PPAN-P2RY11, TRPV2, KIAA0319L, ACTMAP, DRC3, MAMDC4, DFFB, GOLGA3, TMEM259, LOC100506804, RAB11FIP3,
STPG3-AS1, DIP2A, AMDHD2, ABHD17A, CCDC102B, DPY19L1P1, POLD2, LPCAT3, TNK2, NBPF11, EIF3A, LOC100652972, LINC00174, NEURL4, ZNF384, DNAJC9-AS1, TBC1D19, RNF216, FOXD2-AS1, PNPLA6, LOC143666, TDRD3, TBC1D25, LINC01431, RPH3AL,
MBD3, GRK4, ATP5IF1, RFX1, CYP2D7, PJVK, IQCN, LOC171391, SNORA56, RHOT2, SEC16A, ARID3A, PISD, ZBED1, MIR2277, SLC35C1, NBEAL2, WDTC1, XPC, ADAMTSL5, RNF185, MVD, DCST1, NFX1, ZIC2,
VPS26C, CPOX, CA5BP1, IRAG1, SNAPC4, ZBTB45, IFT140, MGRN1, LOC100288123, USP5, CLCN7, MFSD12, PIP4P1, RPL23P8, FBXL18, ZNRF2P2, LOC100128908, NCDN, NRN1L, SREBF1, RABGGTA, PHKA2-AS1, NUDT4, ACAD10, DGAT1,
CD99P1, EMILIN1, CCDC13, APOBEC3B, PCNT, LOC100289092, ADAMTS13, TMEM250, ANKRD36B, GRIN3B, SELENOO, USP19, CDK11B, ARMC5, C6orf163, SLC8A2, LRRC45, EEF1D, PTCD2, LRRC47, SLC35E2B, APOBEC3A, GCHFR, CASTOR1, NAGPA-AS1,
PICK1, NUDT18, TMEM160, DNAJB7, SLC66A1, ZNF219, C1QL3, WDR45, CELF6, MOB2, GALM, DOT1L, DNPH1, GMIP, CARMIL3, FOXO4, SCARNA12, RBM6, CSAD, HEXD, SRCAP, LOC100507487

Set: HCC38
